Organism: Sus scrofa
Source: Gene Ontology annotations
Aspect: biological process
Evidence codes: IBA biological aspect of ancestor; IDA direct assay; IEA electronic annotation

Genes annotated directly (3):
- ALOX15 (arachidonate 15-lipoxygenase): involved in, IDA PMID:17493578; IDA PMID:18311922
- LOC100522569 (complement C1q and tumor necrosis factor-related protein 9): involved in, IBA
- OTOL1 (otolin 1): involved in, IBA

Genes annotated directly: involved in, IEA (4):
ACOX1, ALOX12, HAO2, ADIPOR1

Further genes annotated to more specific terms (42):
ABCD4 HADHB EHHADH ECHS1 ACADVL HSD17B4 CPT2 ACADS ETFB CYP4V2 AUH HADH ECH1 GCDH PPARD ACADM CPT1B ACOXL HACL1 CHKB ADH4 CPT1A ACOX2 ACADL ACOX3
BDH2 ECI1 ECI2 ACAD10 HADHA PHYH ACAD11 ABCD2 MTLN ABCD3 HAO1 CROT ABCD1 HSD17B10 CPT1C PEX2 DECR1

GO term: fatty acid oxidation
The removal of one or more electrons from a fatty acid, with or without the concomitant removal of a proton or protons, by reaction with an electron-accepting substance, by addition of oxygen or by removal of hydrogen.
Identifier: GO:0019395
Parent terms: is a fatty acid metabolic process; is a lipid oxidation
Child terms with annotated genes: fatty acid alpha-oxidation (3); fatty acid beta-oxidation (38); fatty acid omega-oxidation (2)
